# SNAPC5 (small nuclear RNA activating complex polypeptide 5)

Organism: Homo sapiens
Source: ChEA3 tissue library, muscle
Content: genes co-expressed with the factor in samples of this tissue

Co-expressed genes (300):
MRPL36, MED11, MED4, COX16, PSMD7, ZDHHC4, RP13-512J5.1, NINJ2, SMIM26, APIP, CWC15, POLR1H, ZNF32, CRADD, PIGBOS1, MRPL46, TSTD3P, TZMP1, FAM161B, MRPS31, MDP1, COX20, IK, DPH3, GCSHP5,
COA6, CHCHD5, NUDT7, MRPL33, SNUPN, UCHL3, GABARAP, RP11-195F19.5, INTS12, GPS2, DNAJC19, SERGEF, MRPS18C, AAMDC, C10orf143, AP003419.11, NT5DC1, MICOS10, RP11-108M9.5, RWDD1, LAMTOR5, RPL23AP65, MISFA, RP11-111F5.5, OSGEPL1,
RP11-756A22.7, ACOT6, MRPL44, SYNJ2BP-COX16, PAIP2, C15orf61, RAMAC, TIMM9, THTPA, SLIRP, MRLN, AK1, ZNF174, COX14, KIF9, KGD4, RPL32P9, OR8T1P, MYG1, NDUFA12, RPL23AP1, TSSK1A, CHMP4A, CYSTM1, INCA1,
METTL17, PINK1, MRPS9, ATP13A5, EOLA1, POLDIP2, TMEM126A, NDUFA2, COA3, FTCDNL1, NDUFB6, NDUFB2, TEX12, ATP5PF, MRPL40, RPL23AP74, MRPS33, OR7E38P, RP1-283E3.4, COX8A, RP11-43F13.1, BOLA3, MRPL20, COX7B, CISD1,
AMZ2P1, RP11-702H23.2, CAPN3, NDUFB4, EMC9, C1D, ANG, SRP54-AS1, UQCC2, COX17, GCSHP3, NDUFA7, MCEE, NDUFC1, MTRF1L, RPH3AL, MRPL57, UQCRQ, WFIKKN2, TIMM8B, SDHAF3, C16orf46, MKKS, HIGD2A, NUPR2,
AMZ2, LSM3, PTCHD3P1, NSFL1C, TIRAP, ANXA2R, KCNE2, NDUFAF4, ATP5MG, PLGRKT, ZCRB1, POLR2I, NCBP2L, C1QTNF9, AKTIP, NANOS1, TMEM14B, NDUFA6, ACYP2, LCMT1, GPR146, COX6C, TPRKB, VXN, MRPL21,
MRPS17, PSMB3, CCDC25, RP11-464D20.2, PSMA2, TMA7, NDUFS4, SELENOK, ATP5MK, TIMM23, TMEM256, TMEM258, ITGAE, CPO, BPHL, FMC1, IMP3, KDM8, RCC1L, RITA1, NDUFC2, NARS2, PPP1R2, MRPL35, MRPL45,
ADSL, AP002884.2, ZNF232, HOXA7, ATP5MJ, COA5, RP11-486O13.5, UQCR10, GABARAPL2, CHCHD1, CCDC192, PRPF18, SNRNP27, MCMDC2, ABHD16A, YPEL3, TMEM18, RP3-370M22.8, AC131097.4, RPP38, HDDC2, RAB28P5, TMEM265, RNASE4, MTIF3,
AC093063.2, HIKESHI, PPIE, PRR34, MRPS18A, ZNF969P, SETD9, TOMM7, GTPBP8, ACR, PTRHD1, SKIC8, MRPL43, GOLGA8M, CAMTA1, TTC1, RP11-96L14.7, EEF1D, CCM2L, KRT10-AS1, PLAAT3, NKAPP1, RP11-505K9.4, ETFRF1, ZNF23,
MTLN, GCSH, SMIM10L1, GPN1, SLC25A26, COXFA4, TMEM242, PRKRA, PSMA2P3, RP11-795F19.5, MGST2, RP11-204M4.2, MRPS10, PCBP1, EEF2KMT, TRDC, IGBP1, CDADC1, IFTAP, PTMAP4, CENPBD1P, PPP2R2D, RNF7, NDUFV2, RP11-746M1.8,
COMMD3, POLR2F, MRPS2, UBE2L3, MRPS7, NDUFB3, UQCC5, CCNQ, RP11-50E11.2, PHPT1, MRPL1, ZNF593, ZNG1B, MRPL39, UFC1, SMIM2, MNAT1, METTL5, MIF4GD, MT1X, RP11-213G2.1, COX6B1, SMUG1, ULK4P2, GOLGA7B,
ITLN2, NAA38, VPS29, SDHD, MRPL27, MRPL14, AC005255.5, HSFY2, COPS9, MRPS35, ANAPC11, ERVK3-1, LINC00674, RPS21P4, TMEM61, TMEM186, MAFA, SULT1A4, MANEAL, MTRES1, BP-2171C21.2, PIK3R6, EEF1DP2, PPID, AMY1B
